# HNRNPC (heterogeneous nuclear ribonucleoprotein C)

Organism: Homo sapiens
Source: TransmiR v3, ChIP-seq

Level 1: binding at a predicted promoter (153):
hsa-mir-606, hsa-mir-6724-2, hsa-mir-1207, hsa-mir-5692c-2, hsa-mir-607, hsa-mir-604, hsa-mir-3680-2, hsa-mir-4726, hsa-mir-760, hsa-mir-8082, hsa-mir-6754, hsa-mir-4734, hsa-mir-101-1, hsa-mir-34a, hsa-mir-659, hsa-mir-3190, hsa-mir-10396a, hsa-mir-12136, hsa-mir-3178, hsa-mir-568, hsa-mir-455, hsa-mir-3180-1, hsa-mir-12122, hsa-mir-634, hsa-mir-1179,
hsa-mir-10396b, hsa-mir-27a, hsa-mir-26a-2, hsa-mir-12114, hsa-mir-1302-2, hsa-mir-5584, hsa-mir-7-2, hsa-mir-1183, hsa-mir-6813, hsa-mir-4440, hsa-mir-6755, hsa-mir-3927, hsa-mir-7974, hsa-mir-3188, hsa-mir-24-2, hsa-mir-6770-2, hsa-mir-9903, hsa-mir-1305, hsa-mir-9851, hsa-mir-943, hsa-mir-4757, hsa-mir-1289-1, hsa-mir-139, hsa-mir-7155, hsa-mir-6089-1,
hsa-mir-3648-2, hsa-mir-5787, hsa-mir-6716, hsa-mir-4444-1, hsa-mir-4785, hsa-mir-3180-5, hsa-mir-10401, hsa-mir-1225, hsa-mir-12119, hsa-mir-6724-1, hsa-mir-8075, hsa-mir-4441, hsa-mir-1288, hsa-mir-644a, hsa-mir-663a, hsa-mir-6511a-2, hsa-mir-3661, hsa-mir-106b, hsa-mir-6080, hsa-mir-23a, hsa-mir-3671, hsa-mir-3678, hsa-mir-7109, hsa-mir-33a, hsa-mir-6782,
hsa-mir-3180-2, hsa-mir-338, hsa-mir-30c-1, hsa-mir-938, hsa-mir-548v, hsa-mir-301b, hsa-mir-6724-3, hsa-mir-28, hsa-mir-1234, hsa-mir-93, hsa-mir-612, hsa-mir-4804, hsa-mir-1206, hsa-mir-6840, hsa-mir-617, hsa-mir-6787, hsa-mir-10523, hsa-mir-1843, hsa-mir-5194, hsa-mir-4731, hsa-mir-10399, hsa-mir-12127, hsa-mir-4488, hsa-mir-9986, hsa-mir-5696,
hsa-mir-185, hsa-mir-550a-1, hsa-mir-661, hsa-mir-1205, hsa-mir-4796, hsa-mir-548ak, hsa-mir-5002, hsa-mir-6516, hsa-let-7i, hsa-mir-4517, hsa-mir-1302-3, hsa-mir-6798, hsa-mir-4660, hsa-mir-657, hsa-mir-219a-1, hsa-mir-8065, hsa-mir-1250, hsa-mir-1302-10, hsa-mir-3648-1, hsa-mir-25, hsa-mir-4797, hsa-mir-4677, hsa-mir-30e, hsa-mir-3921, hsa-mir-12128,
hsa-mir-128-1, hsa-mir-10398, hsa-mir-6724-4, hsa-mir-4515, hsa-mir-1301, hsa-mir-1243, hsa-mir-10392, hsa-mir-7703, hsa-mir-6874, hsa-mir-190a, hsa-mir-2467, hsa-mir-4442, hsa-mir-1976, hsa-mir-564, hsa-mir-8057, hsa-mir-3180-3, hsa-mir-618, hsa-mir-9-3, hsa-mir-130b, hsa-mir-1302-9, hsa-mir-6796, hsa-mir-6083, hsa-mir-3180-4, hsa-mir-6129, hsa-mir-1538,
hsa-mir-7705, hsa-mir-6859-2, hsa-mir-3975

Level 2: binding at a promoter supported by high-throughput data (311):
hsa-mir-6770-1, hsa-mir-548b, hsa-mir-6854, hsa-mir-6786, hsa-mir-4422, hsa-mir-320a, hsa-mir-3132, hsa-mir-1322, hsa-mir-4707, hsa-mir-3135a, hsa-mir-6743, hsa-mir-1296, hsa-mir-559, hsa-mir-6861, hsa-mir-6740, hsa-mir-501, hsa-mir-4774, hsa-mir-32, hsa-mir-6853, hsa-mir-1276, hsa-mir-4784, hsa-mir-6881, hsa-mir-6770-3, hsa-mir-941-3, hsa-mir-4782,
hsa-mir-6888, hsa-mir-609, hsa-mir-151a, hsa-mir-1273d, hsa-mir-4467, hsa-let-7f-1, hsa-mir-4761, hsa-mir-6856, hsa-mir-877, hsa-mir-210, hsa-mir-941-2, hsa-mir-1273g, hsa-mir-4777, hsa-mir-1253, hsa-mir-4688, hsa-mir-4695, hsa-mir-6830, hsa-mir-5006, hsa-mir-4315-1, hsa-mir-5687, hsa-mir-4485, hsa-mir-6802, hsa-mir-103a-1, hsa-mir-4635, hsa-mir-6511b-2,
hsa-mir-1226, hsa-mir-3155a, hsa-mir-635, hsa-mir-637, hsa-mir-6848, hsa-mir-640, hsa-let-7a-1, hsa-mir-6825, hsa-mir-15a, hsa-mir-147b, hsa-mir-4633, hsa-mir-4498, hsa-mir-550a-2, hsa-mir-6816, hsa-mir-1914, hsa-mir-3658, hsa-mir-362, hsa-mir-8086, hsa-mir-6824, hsa-mir-1292, hsa-mir-188, hsa-mir-30d, hsa-mir-4653, hsa-mir-4644, hsa-mir-6726,
hsa-mir-3179-4, hsa-mir-922, hsa-mir-6773, hsa-mir-4658, hsa-mir-4729, hsa-mir-3138, hsa-mir-6859-3, hsa-mir-6804, hsa-mir-345, hsa-mir-4722, hsa-mir-6732, hsa-mir-7976, hsa-mir-1539, hsa-mir-6810, hsa-mir-550a-3, hsa-mir-6761, hsa-mir-5587, hsa-mir-6735, hsa-mir-3939, hsa-mir-6882, hsa-mir-548a-3, hsa-mir-6838, hsa-mir-1278, hsa-mir-3125, hsa-mir-648,
hsa-mir-6748, hsa-mir-4470, hsa-mir-6871, hsa-mir-941-5, hsa-mir-6513, hsa-mir-937, hsa-mir-762, hsa-mir-4504, hsa-mir-5697, hsa-mir-6742, hsa-mir-647, hsa-mir-5090, hsa-mir-4306, hsa-mir-578, hsa-mir-591, hsa-mir-3137, hsa-mir-4315-2, hsa-mir-6831, hsa-mir-4786, hsa-mir-1294, hsa-mir-7106, hsa-mir-1224, hsa-mir-6822, hsa-mir-628, hsa-mir-3680-1,
hsa-mir-3177, hsa-mir-3170, hsa-mir-1537, hsa-mir-3179-1, hsa-mir-8064, hsa-mir-484, hsa-mir-4434, hsa-mir-941-1, hsa-mir-1273f, hsa-mir-941-4, hsa-mir-4744, hsa-mir-6837, hsa-mir-4438, hsa-mir-449c, hsa-mir-4263, hsa-mir-425, hsa-mir-4449, hsa-mir-5192, hsa-mir-5001, hsa-mir-7150, hsa-mir-6717, hsa-mir-6827, hsa-mir-6124, hsa-mir-6506, hsa-mir-4738,
hsa-mir-6859-1, hsa-mir-4663, hsa-mir-339, hsa-mir-491, hsa-mir-6508, hsa-mir-6879, hsa-mir-6745, hsa-mir-5585, hsa-mir-4779, hsa-mir-548aa-2, hsa-mir-1268b, hsa-mir-6869, hsa-mir-1255a, hsa-mir-1306, hsa-mir-191, hsa-mir-6864, hsa-mir-5581, hsa-mir-4489, hsa-mir-590, hsa-mir-4499, hsa-mir-6775, hsa-mir-5095, hsa-mir-1266, hsa-mir-765, hsa-mir-660,
hsa-mir-579, hsa-mir-658, hsa-mir-873, hsa-mir-3128, hsa-mir-4647, hsa-mir-4720, hsa-mir-1825, hsa-mir-6768, hsa-mir-4655, hsa-mir-6791, hsa-mir-6866, hsa-mir-7110, hsa-mir-6818, hsa-mir-499a, hsa-mir-876, hsa-mir-6079, hsa-mir-340, hsa-mir-6769a, hsa-mir-3614, hsa-mir-3620, hsa-mir-6832, hsa-mir-566, hsa-mir-3936, hsa-mir-4749, hsa-mir-4326,
hsa-mir-3162, hsa-mir-3121, hsa-mir-551b, hsa-mir-6511b-1, hsa-mir-6776, hsa-mir-30b, hsa-mir-4654, hsa-mir-3181, hsa-mir-664b, hsa-mir-623, hsa-mir-26b, hsa-mir-4448, hsa-mir-548n, hsa-mir-3942, hsa-mir-1343, hsa-mir-218-1, hsa-mir-5706, hsa-mir-4651, hsa-mir-4800, hsa-mir-502, hsa-mir-556, hsa-mir-4519, hsa-mir-33b, hsa-mir-548k, hsa-mir-6849,
hsa-mir-4700, hsa-mir-940, hsa-mir-6772, hsa-mir-621, hsa-mir-6807, hsa-mir-576, hsa-mir-1908, hsa-mir-1302-11, hsa-mir-6741, hsa-mir-378a, hsa-mir-6767, hsa-mir-1237, hsa-mir-1290, hsa-mir-3653, hsa-mir-3176, hsa-mir-6778, hsa-mir-3115, hsa-mir-449a, hsa-mir-624, hsa-mir-3618, hsa-mir-95, hsa-mir-6728, hsa-mir-6511a-1, hsa-mir-3677, hsa-mir-6870,
hsa-mir-500a, hsa-mir-3609, hsa-mir-6780a, hsa-mir-532, hsa-mir-1273c, hsa-mir-107, hsa-mir-6846, hsa-mir-6762, hsa-mir-6766, hsa-mir-3613, hsa-mir-2909, hsa-mir-601, hsa-mir-5690, hsa-mir-6734, hsa-mir-6803, hsa-mir-3941, hsa-mir-3164, hsa-mir-6865, hsa-mir-586, hsa-mir-1909, hsa-let-7d, hsa-mir-4535, hsa-mir-3150a, hsa-mir-3199-2, hsa-mir-5582,
hsa-mir-4320, hsa-mir-4257, hsa-mir-6512, hsa-mir-744, hsa-mir-3173, hsa-mir-1302-4, hsa-mir-4668, hsa-mir-4721, hsa-mir-16-1, hsa-mir-548s, hsa-mir-1285-1, hsa-mir-103a-2, hsa-mir-548o-2, hsa-mir-4755, hsa-mir-939, hsa-mir-6070, hsa-mir-6855, hsa-mir-548ac, hsa-mir-548ar, hsa-mir-600, hsa-mir-6777, hsa-mir-6751, hsa-mir-7161, hsa-mir-562, hsa-mir-1204,
hsa-mir-500b, hsa-mir-4723, hsa-mir-3615, hsa-mir-3692, hsa-mir-4764, hsa-mir-8066, hsa-mir-449b, hsa-mir-5000, hsa-mir-558, hsa-mir-625, hsa-mir-6852
